Gene set: TG(24:0/20:2n6/22:6(4Z,7Z,10Z,13Z,16Z,19Z))
Species: Homo sapiens
Database: Harmonizome dataset HMDB Metabolites of Enzymes
Link: http://www.hmdb.ca/metabolites/HMDB47435
Set type: metabolite
Association: protein-metabolite associations by manual literature curation
Measurement: association by literature curation

Genes (34):
APOA1 APOA4 APOA5 APOB APOC3 APOE CD36 CEL CES1 CETP CPT1A CPT1B CPT2 DGAT1 DGAT2 LIPA LIPC LIPE LIPF LIPG LPL MGLL MOGAT1 MOGAT2 MOGAT3
MTTP P4HB PLB1 PNLIP PNLIPRP1 PNLIPRP2 PNPLA3 PNPLA4 SLC27A1
